competitive fitness: decreased
Nakaseomyces glabratus CBS 138, Candida Genome Database phenotype annotations

The ability of a mutant strain to grow or survive under conditions of direct competition with wild type or other mutants.

Genes whose perturbation gives this phenotype (2):
- FKS2: null, haploid, classical genetics, decreased replication inside macrophages and neutrophils PMID:41870047; reduction of function, haploid, classical genetics, decreased replication inside macrophages and neutrophils PMID:41870047
- YPS1 (pepsin-like aspartic protease): null, haploid, classical genetics, approximately 3-fold reduced competetive index PMID:17456602
